Dirofilaria immitis: curated Gene Ontology annotations
Source: UniProt-GOA
Evidence codes: EXP inferred from experiment; IDA direct assay; ISS sequence or structural similarity; ND no data

asparaginase activity (molecular function, GO:0004067)
- Q9U518 (L-asparaginase): enables, IDA PMID:10579432

copper ion binding (molecular function, GO:0005507)
- P41974 (Extracellular superoxide dismutase [Cu-Zn]): enables, ISS

peroxiredoxin activity (molecular function, GO:0051920)
- O17433 (1-Cys peroxiredoxin): enables, EXP PMID:10726990

zinc ion binding (molecular function, GO:0008270)
- P41974: enables, ISS

cellular_component (cellular component, GO:0005575)
- Q9U518: is active in, ND
